# retrograde vesicle-mediated transport, Golgi to endoplasmic reticulum

Organism: Schizosaccharomyces pombe
Source: Gene Ontology annotations
Aspect: biological process
Evidence codes: IBA biological aspect of ancestor; IC inferred by curator; IEA electronic annotation; IMP mutant phenotype; ISO sequence orthology; ISS sequence or structural similarity

The directed movement of substances from the Golgi back to the endoplasmic reticulum, mediated by vesicles bearing specific protein coats such as COPI or COG.

Genes annotated directly (19):
- erd1 (EXS domain-containing protein): involved in, IMP PMID:33536395
- glo3 (ARF GTPase-activating protein): involved in, ISO
- erv46 (COPII-coated vesicle-associated protein Erv46): involved in, IC; IBA
- sec20 (SNARE protein Sec20): involved in, IEA; ISO; IBA
- cop1 (coatomer alpha subunit protein): involved in, ISO; IBA
- sec26 (coatomer beta subunit Sec26): involved in, IC
- erd101 (EXS domain-containing protein): involved in, ISS
- gpp74 (VPS74p family protein): involved in, ISO
- sec21 (coatomer gamma subunit Sec21): involved in, ISO; IBA
- ret2 (coatomer delta subunit Ret2): involved in, IEA; ISO
- sec28 (coatomer epsilon subunit protein): involved in, IC; IEA; IBA
- pdh1 (protein pdh1): involved in, IEA; IBA
- ret3 (coatomer zeta subunit protein): involved in, IEA; IBA
- erd2 (HDEL receptor): involved in, ISO PMID:36959220
- drp1 (RINT1 family protein): involved in, IEA; ISO; IBA
- sec22 (SNARE protein Sec22): involved in, IEA; IBA
- erv41 (COPII-coated vesicle-associated protein Erv41): involved in, IC; IBA
- sec27 (coatomer beta' subunit protein): involved in, ISO; IBA
- sec39 (secretory pathway protein Sec39): involved in, IEA; ISO

Genes annotated directly: involved in, IBA (7):
neo1 gea1 ufe1 ryh1 use1 rer1 sly1

Identifier: GO:0006890
Synonyms: cis-Golgi to rough endoplasmic reticulum transport; cis-Golgi to rough endoplasmic reticulum vesicle-mediated transport; cis-Golgi to rough ER transport; cis-Golgi to rough ER vesicle-mediated transport; retrograde (Golgi to ER) transport; retrograde transport, Golgi to endoplasmic reticulum
Parent terms: is a Golgi vesicle transport
